Organism: Mus musculus
Source: miEAA, miRWalk GO mature

microRNAs (23):
- mmu-miR-301b-3p
- mmu-miR-541-5p
- mmu-miR-340-5p
- mmu-miR-483-3p
- mmu-miR-17-5p
- mmu-miR-24-3p
- mmu-miR-34b-5p
- mmu-miR-425-5p
- mmu-miR-15a-5p
- mmu-miR-136-5p
- mmu-miR-758-3p
- mmu-miR-9-5p
- mmu-miR-181a-5p
- mmu-miR-7b-5p
- mmu-miR-21a-5p
- mmu-miR-149-5p
- mmu-miR-30e-5p
- mmu-miR-324-3p
- mmu-miR-124-3p
- mmu-miR-26a-5p
- mmu-miR-19b-3p
- mmu-let-7b-5p
- mmu-miR-362-5p

microRNA set: GO0070936 protein k48 linked ubiquitination
